Organism: Homo sapiens
Source: ChEA3 tissue library, skin
Content: genes co-expressed with the factor in samples of this tissue

Co-expressed genes (300):
RP4-687K1.2, RP3-355L5.3, RP11-474D14.2, AIMP1P2, RP11-178L8.1, AF146191.1, BTF3L4P4, HNRNPA1P45, CEACAMP11, SLC7A7, RPL13AP17, RARRES2P4, MARK3P3, ZBTB24, RP11-347J14.4, UBE2Q2P12, TRBJ2-2, RCC2P7, LACTB, RP11-80I15.1, TRBJ2-1, AC012671.2, VPS26AP1, MRPL53P1, ATXN2,
PGAM1P7, RP11-136I13.1, SNRPGP8, SMYD4, METTL8, RP11-256K9.1, STPG4, ZNF611, RP11-478C1.8, IL12RB1, CLDN20, AC011225.1, PTPN14, PIEZO1P1, AC005752.10, RP5-849L7.1, C9orf152, RP11-1H15.1, LRCH3, RP11-369K17.2, CTAGE1, AP004289.2, PRR14L, UBA6, INTS10,
DDX18P1, ZNF133, PCDHB15, AC073476.1, NHS, CCNT2P1, DCUN1D2, TBC1D28, SETD2, HIGD1AP9, CACNA1F, CTD-2194F4.2, PHF20L1, VTI1A, PDCL3P6, SAYSD1, MTND2P17, LCA5L, ZNF708, RP11-380G5.3, SMARCD3, AC131263.1, RP11-492I2.1, FTLP6, RP11-318G8.1,
GCC2, MTND2P23, ACSM6, HMBOX1, RP11-390G14.1, MTO1, BTF3P6, OR10Y1P, RP1-7G5.5, ZNF562, AC018892.3, PCDHGA8, RP4-675G8.3, TRBJ2-2P, LRMDA, HERC4, PPP4R2, USF3, APOC4, GPR55, FRMPD1, ZNF674, IGHVII-20-3, CEP290, RP11-1060J15.5,
LAIR1, AKAP9, UBE2FP3, CEP89, CNST, EPC1, RPF2, KIF6, C2orf81, AC107081.1, WDR73, PGAM1P10, SNX30, R3HDM2P2, SFMBT1, FABP5P12, ZNF844, GLUD1P5, AC004824.1, AC004824.2, SSH2, TAOK1, SPACA6, XIAP, SATB2,
HAVCR1, MLLT10, RP11-77H9.1, RP11-728K20.1, RPSAP36, IYD, IZUMO2, BMS1P2, PROX2, C8orf34, NFAT5, AC004953.1, AFG2A, SHPRH, NIBAN3, CFP, KRABD5, SLC19A3, ZNF624, NECTIN4-AS1, BPTF, BLMH, IGHVII-30-43, CHD2, AC090154.1,
ERCC6L2, ZNF383, AL691477.1, MIA2, CTB-159G17.4, RPS15AP6, OLA1P3, AC007347.1, UBE2Q2P2, AC008759.1, PRAM1, BEND7, STMND1, ZNF791, TBC1D31, ESR2, VPS53, AC005086.2, RP5-1198O20.5, ZYG11B, ETF1P2, MGC2752, TYW5, MBNL1, AC069542.1,
RASGRP3, CHRM5, AC093826.1, CTB-88F18.3, ZNF445, RB1CC1, RNF115, RP13-580B18.1, LINC00265-2P, TADA2A, AL138706.1, SNX29P2, SBF2, YIPF4, TCAF1, TMEM145, SMAD2, ZNF554, PDE12, DACT3, RP11-624J6.2, RP11-123M21.2, ZNF790, ZNF440, ZNF157,
AC004076.7, SLC35E3, AC009945.4, BNIP3P28, MOAP1, TARBP1, RP11-193H5.8, SLC60A2, ALG9, DOCK7, RP11-19N8.2, C5AR1, CTB-159G17.3, ZC3H14, AL353898.1, GTF3C3, SRSF11, CCNT2, APC, CTD-2651C21.3, KCTD19, CEP350, RP11-226E21.4, PLA2G2C, OTUD7B,
ACOT11, AL365202.1, POGZ, MAPK14, ZNF713, RP11-15B24.5, SMAD5, BNIP3P37, SCN8A, ZNF699, FNBP1P1, BDP1, LRP2BP, AGO3, FRRS1L, KRT18P58, PLEKHG7, UGT2B4, MKLN1, SCIMP, GDPD4, MILR1, MGA, RP11-346I3.2, C5AR2,
DENND1B, ZNF639, MALT1, RASL10B, RP3-449O17.1, SRFBP1, ZNF788P, FAM227A, SDS, ERN2, IRGM, ELF2, AC073657.1, MED28, RPL7P41, ZNF619, TMEM266, COL28A1, IGHVII-44-3, ZC3H8, PABIR3, SLC26A8, ARL11, PLCL2, NBPF14,
METTL2B, NWD1, SLC27A5, WDR97, ELL2P1, SIDT1, ZNF526, RTBDN, CNKSR3, ANKRD17, MTX3, RP11-2I17.1, SECISBP2L, RP11-176H8.1, ZNF621, ZNF396, UBE2Q2P1, AP4S1, FGF22, CAPS, CHD9, ZNG1A, C6orf163, ZNF8, ORAI2

Transcription factor: RBSN (rabenosyn, RAB effector)
